Organism: Mus musculus
Source: Enrichr library Allen Brain Atlas
Set type: genes expressed above or below the brain average in a brain structure
Resource: http://www.brain-map.org/

Up-regulated or higher (301):
Aanat, Aass, Acr, Adam32, Adam7, Adam9, Adamts3, Adamts5, Ak8, Alkbh6, Alms1, Amotl2, Ankrd16, Ankrd9, Arhgap17, Arpc1b, Arsi, Asah2, Asb6, Aspg, Atg16l2, B3galt5, Bcl7b, Bdkrb2, C11ORF70,
C11ORF73, C14ORF39, C16ORF54, C3ORF20, C5ORF47, C9ORF173, C9ORF89, Cacna2d4, Cbx1, Ccdc68, Ccdc82, Ccl1, Cd274, Cdca5, Cdh3, Cdh7, Cdhr3, Cdkn2aip, Cdnf, Cdx2, Cenpl, Cep290, Cfap263, Chrna1, Chrng,
Cited1, Cmc1, Cnfn, Coro6, Cpvl, Creb3l1, Crlf2, CST9L, Ctsk, Cyp2r1, Dcaf10, Dclre1a, Dnase1, Dpys, Dram2, Dusp28, E2f4, Eaf1, Eci2, Eif4b, Eif4enif1, Elmod2, Elmod3, Engase, Erbb2,
Erbb3, Esrp2, Evi2a, Evpl, F2rl2, Faf1, Fam111a, Fam151b, Fam169a, Fam171a2, Fbln7, Fbxo24, Fbxo5, Fmo4, Fndc7, Fnta, Foxd1, Fut7, Fyttd1, Gabra2, Gas2, Gbx1, Gemin7, Gen1, Ghrh,
Gimap1-gimap5, Gja8, Gk2, Glis2, Glod5, Glud1, Gmnn, Gna13, Gne, Golt1a, Gp2, Gpaa1, Gpr157, Gpr63, Gsc, Gstcd, Guca2a, Gxylt1, Hal, Hars1, Hbp1, Higd1a, HIST2H2BF, Hjv, Hmgxb4,
Hmx1, Hoxa2, Hoxb5, Hoxb6, Hoxc4, Hoxc6, Hsd17b7, Igfbp7, Ikzf1, Ikzf4, Il17d, Il21r, Impg2, Ing5, Ints2, Iqcf5, Itgb1bp2, Jakmip2, Jpt2, Kank2, Kat2b, Kcnj13, KIAA1919, Mpp1, Kirrel1,
Klhl21, Krt13, Krt81, Lhx5, Litaf, Lpcat2, Lrrc49, Lrriq3, Lrrk1, Lyzl6, Mab21l2, Mapk6, Mat1a, Mbnl1, Mc4r, Mcf2, Mdga2, Med4, Cblif, Morc4, Mto1, Myo1a, N4bp2, Nat10, Nat9,
Nectin4, Nek4, Nfatc2ip, Nfe2l2, Nkrf, Nod1, Nr1h2, Nr1i3, Nup54, Or13g1, Or1n2, OR2T8, Osgepl1, P2rx3, Panx2, Pax8, Pcdhb2, Pcdhb5, Pde1c, Pdlim2, Phox2b, Pigo, Pik3cg, Pla2g12a, Pla2g1b,
Plcd4, Plin4, Plpp4, Pnkd, Poc5, Pold3, Polm, Prkd1, Prox2, Ptgfr, Pthlh, Ptpn7, Pwwp3a, Qtrt2, Rab32, Rab38, Ralgps1, Rarres1, Rassf10, Reep4, Rgs10, Rilp, Rin2, Rassf4, Rnase11, Rnaseh2a,
Rpp14, Rtp1, Sall3, Sart1, Scn4a, Scrt1, Sema5b, Septin10, Septin14, Sfmbt2, Sh2d4a, Shh, Shld2, Sit1, Slc11a2, Slc13a2, Slc22a8, Slc34a1, Slc35h1, Slc40a1, Slc45a4, Slc46a1, Slco1c1, Spata9, Spice1,
Sspo, Stat5a, Tacr2, Tas1r3, Tbc1d2, Tbp, Tbx20, Tc2n, Tcaf2, Tent4b, Terf1, Thg1l, Tifa, Timm17a, Tlr7, Tmprss5, Tnni1, Tnni2, Tns4, Tpmt, Traf3ip3, Trmt2b, Troap, Trpm1, Trpm2,
Tsc22d4, Tube1, Ubtd1, Ubxn7, Ugt2a3, Ulk1, Utp6, Vars2, Vash2, Wdr81, Wnt1, Xkr9, Zc3h12c, Zcwpw2, Zdhhc1, Zfp128, Zfp511, Zfp551, Zkscan2, Zmat1, ZNF438, ZNF444, ZNF585A, ZNF764, Zup1

Down-regulated or lower (300):
Ablim3, Acyp1, Adamts15, Adamts18, Adgrg6, Adipoq, Adnp2, Agr3, Akt2, Amt, Apex2, Arid3b, Armcx2, Asxl3, Atg13, Atg9b, Atp11b, Atp6v1f, Rad54l, Atxn7l1, Baiap2, Bbs4, Bbs9, Blvrb, Bpifa3,
Btbd7, C12ORF10, C14ORF119, C19ORF45, C1ORF189, C7ORF43, Cabp5, Calhm2, Camkk2, Cby1, Ccdc117, Ccdc180, Ccdc28a, Ccdc97, Ccnj, Ccnl1, Cdk17, Ces4a, Cgref1, Chaf1b, Chd3, Chst10, Clps, Cnga4, Cnot6l,
Cnpy4, Cntnap3, Col6a2, Col8a2, Commd3, Cpa3, Cpxm2, Crim1, Crip1, Cryl1, Cyc1, Cyp17a1, Cyyr1, Dcaf12, Dcaf7, Dctn4, Dgkg, Dhx30, Dhx8, Dnajc4, Dym, Dync2li1, Dynlrb2, Eef1b2, Egfl7,
Eif5a, Enox1, Epcam, Ergic1, Erp44, Esco1, Exosc7, Fah, Fam110a, Fancl, Fbxw11, Fcf1, Fcgr2b, Fermt2, Ferry3, Fibin, Fmnl3, Fmo1, Ftsj3, Fyb2, Gabra1, Gamt, Gigyf2, Gjb4, Gli1,
Gmeb1, Gnb4, Gpr142, Gps1, Gramd1a, Grip1, Grn, Gsto2, Gtf3c2, Herc1, Hey1, Hnf4g, Hook1, Hpcal4, Il1rapl1, Il27ra, Ipo5, Iyd, Kcnmb4, KIAA1324, Klhdc8b, Kmt5b, Kras, Lin37, Lipg,
Llgl2, Lrrc10, Lrrc8d, Lrrn3, Lrtm1, Lsr, Ltk, Ly6g6c, Lyrm4, Magt1, Marchf10, Matn4, Mbd6, Mcfd2, Mcm4, Mcrip1, Mis12, Mn1, Morc1, Mrpl35, Mttp, Myo1b, Nanog, Nck2, Ncoa3,
Nectin2, Nedd8, Nell2, Nhlh2, Nin, Nlk, Nme7, Npas1, Npepps, Nr2c2, Nrarp, Nubp2, Or10q1, Or10w1, Or11h6, Osgep, P4ha1, Pa2g4, Pank1, Pard3b, Pcbp4, Pcdh1, Pcsk1, Pdcd1, Phf13,
Phyh, Pigyl, Pik3c2g, Pkm, Plagl1, Plin5, Pm20d2, Pnma2, Poll, Ppp1r11, Pprc1, Prkg2, Prkra, Prox1, Prr12, Prr14, Psme1, Psmg3, Ptgs2, Ptk2, Ptprn2, Ptpro, Pusl1, Rab11fip3, Rab1a,
Rc3h1, Rchy1, Rfwd3, Rhbdl1, Ripk3, Rnase9, Rnasek, Zfp36, Rps21, Rps3, Rras, RSPH3, Rtl6, Rufy4, Samd11, Sap30bp, Scn3b, Selenow, Sema3c, Sema6c, Senp2, Sergef, Setdb2, Sil1, Slc12a7,
Slc16a13, Slc1a3, Slc25a42, Slc26a7, Slc6a20b, SLCO6A1, Smc1b, Snai1, Snap29, Snx15, Snx6, Spats2, Spats2l, Spcs1, Sqle, St18, St3gal4, St6gal1, St6gal2, Stat6, Stx5a, Syt9, T, Tapbpl, Tbc1d10c,
Tbc1d13, Tef, Tfcp2l1, Tgds, Tgfb1, Themis, Thsd1, Tigd2, Tmbim6, Tmeff2, Tmem119, Tmem176b, Tmtc3, Tnfsf15, Tnfsf4, Toe1, Tom1, Tpm3, Tsga13, Tsku, Tspan11, Tspan33, Tusc3, Ube2a, Ube2k,
Upb1, Upf3b, Use1, Usp4, Vangl1, Vmac, Vps11, Vps13c, Vps54, Wdr26, Wdr5, Wdr74, Wrnip1, Wwp2, Xrcc4, Xtbd1, Xylt2, Ybx1, Zfp207, Zfp57, Zfp92, ZNF25, ZNF565, ZNF644, ZNF648

Gene set: r8 part of spinal trigeminal nucleus, interpolar part
